InterPro Predicted Protein Domain Annotations
Organism: Homo sapiens
Source: Harmonizome
Protein domains predicted for gene products based on sequence similarity to known domain signatures

Golgin-45: BLZF1
Domain of unknown function DUF3635: HASPIN
TRAF3-interacting protein 1: IFT54
PROCN domain: PRPF8
Mucin-2: MUC2
Protein of unknown function DUF4612: C1orf21
Protein of unknown function DUF3583: PML
Regucalcin: RGN
PUA domain: DKC1, EIF2D, MCTS1, NIP7, NSUN6
Endothelin receptor B: EDNRB
NADH:ubiquinone oxidoreductase, B18 subunit: NDUFB7
Protein of unknown function DUF3429: TMEM69
Chaperonin Cpn10: HSPE1
Protein of unknown function DUF4638: C16orf78
Uroporphyrinogen decarboxylase HemE: UROD
Chondroitin AC/alginate lyase: DSE
Suppressor of cytokine signalling 2: SOCS2
Diphosphomevalonate/phosphomevalonate decarboxylase: MVD
Domain of unknown function DUF3590: UHRF1, UHRF2
Domain of unknown function DUF4629: C2orf78
Daxx protein: DAXX
BRCA2, oligonucleotide/oligosaccharide-binding 3: BRCA2
Thioesterase: FASN, OLAH
Protein S100-A8: S100A8
Domain of unknown function DUF4457: KATNIP
Protein of unknown function DUF1042: SPATA4, SPEF1, SPEF2
Centromere protein Scm3/HJURP: HJURP
4-hydroxyphenylpyruvate dioxygenase: HPD, HPDL
Heterogeneous nuclear ribonucleoprotein M: HNRNPM
AMP deaminase: AMPD1, AMPD2, AMPD3
